Organism: Homo sapiens
Source: DSigDB
Evidence: text mining of abstracts

Genes named with it (57):
- AATF (apoptosis antagonizing transcription factor): PMID 23971896, 22243648, 22243648, 22978219, 24291393, 19879672
- ABCA1 (ATP binding cassette subfamily A member 1): PMID 23228548, 23989853, 22423483, 21034748, 22899172, 20686818
- ACHE (acetylcholinesterase (Yt blood group)): PMID 23971896, 24055768, 22978219, 23313795, 22006717, 22589172
- ACKR5 (atypical chemokine receptor 5): PMID 22990457, 21443976, 21443976, 23841820, 24148097
- ALB (albumin): PMID 23832762, 23648796, 23648796, 20878474, 22710272
- ATP8A2 (ATPase phospholipid transporting 8A2): PMID 22132906, 19960424, 23082912, 22272282, 21782929, 24070738
- AURKB (aurora kinase B): PMID 23082912, 23082912, 22098587, 20691240, 22864849, 24573323
- BBS9 (Bardet-Biedl syndrome 9): PMID 23122119, 24095803, 21097436, 21141488, 20801328, 23812412
- BCL2 (BCL2 apoptosis regulator): PMID 23642018, 23996752, 24116276, 22776109, 22084167, 22189539
- BCL2L1 (BCL2 like 1): PMID 21115916, 20686818, 21419318, 21871133, 24563225
- CASP3 (caspase 3): PMID 23996752, 24669768, 21196218, 22776109, 23066961, 22189539
- CASP8 (caspase 8): PMID 21548803, 24922650, 20025279, 22313388, 22527937, 20937639
- CASP9 (caspase 9): PMID 24120900, 20428772, 20025279, 20074295, 23195034, 24070738
- CBX8 (chromobox 8): PMID 20657472, 24614817, 23712099, 24626462, 21952497, 24067903
- CDK1 (cyclin dependent kinase 1): PMID 24009741, 24009741, 21419318, 23969487, 24626522
- CDT1 (chromatin licensing and DNA replication factor 1): PMID 23861346, 24266259, 22253753, 24735762, 24735762, 20487633
- CYCS (cytochrome c, somatic): PMID 22015496, 22084167, 24120900, 22227579, 20428772, 21782929
- CYGB (cytoglobin): PMID 20007684, 24956277, 22112954, 19883715, 23370353
- CYP2C8 (cytochrome P450 family 2 subfamily C member 8): PMID 19883715, 20806393, 20806393, 20930378, 20930378, 21482471
- EPHB2 (EPH receptor B2): PMID 23224239, 22423483, 24126433, 21679050, 22899172, 20686818
- ESR1 (estrogen receptor 1): PMID 24114741, 21088662, 23427281, 20170340, 22369068, 21419318
- GLI2 (GLI family zinc finger 2): PMID 22321793, 22617349, 22711544, 23786520, 20170340, 22527144
- GPX1 (glutathione peroxidase 1): PMID 21469013, 21954333, 23019878, 24463157, 23966081, 22704780
- HEBP1 (heme binding protein 1): PMID 22683429, 23563091, 23563091, 22511316, 22704780, 24830944
- ICAM1 (intercellular adhesion molecule 1): PMID 20079823, 22527144, 22527144, 24166720, 23266501, 22016603
- IL6 (interleukin 6): PMID 22522122, 24014305, 23995356, 23010607, 24237191, 20380869
- INS (insulin): PMID 21283261, 23431365, 23777711, 24979133, 24555486, 24029250
- ISYNA1 (inositol-3-phosphate synthase 1): PMID 21042790, 24291393, 22340174, 24768712, 23841820, 20511675
- LCN1 (lipocalin 1): PMID 21046735, 22420556, 21640336, 25011245, 24330447
- MAPK3 (mitogen-activated protein kinase 3): PMID 23224239, 21196218, 21034748, 24753814, 24734099, 24288566
- MCL1 (MCL1 apoptosis regulator, BCL2 family member): PMID 24126433, 22084167, 22313388, 23195034, 21776020, 21871133
- MMP9 (matrix metallopeptidase 9): PMID 22837693, 20514473, 20514473, 21679050, 24361522, 23812412
- NFKB2 (nuclear factor kappa B subunit 2): PMID 22407864, 23010607, 20170340, 19800021, 23266501, 23943362
- NSG1 (neuronal vesicle trafficking associated 1): PMID 22189539, 24926787, 24377607, 22227579, 22527937, 21419318
- OPTN (optineurin): PMID 21095188, 21095188, 23712099, 21142820, 23533479, 23533479
- PARP2 (poly(ADP-ribose) polymerase 2): PMID 22357873, 22357873, 22357873, 22272282, 23724790, 23592903
- PCNA (proliferating cell nuclear antigen): PMID 25033381, 22172011, 23969487, 22095643, 19576743
- PGP (phosphoglycolate phosphatase): PMID 24116276, 22132906, 20074295, 21550230, 23417743
- POLD4 (DNA polymerase delta 4, accessory subunit): PMID 20497490, 23376608, 21364669, 22423483, 21034748, 20514473
- PPARG (peroxisome proliferator activated receptor gamma): PMID 21515330, 21170924, 24922650, 24288566, 21227456, 22139534
- PRRT2 (proline rich transmembrane protein 2): PMID 21364669, 20709524, 21095188, 22155090, 22985621, 20691240
- PTK2B (protein tyrosine kinase 2 beta): PMID 21364620, 20576813, 23427281, 20079823, 20074295, 24029250
- PTPN1 (protein tyrosine phosphatase non-receptor type 1): PMID 20724155, 20724155, 24713265, 24713265, 24291393, 24291393
- REXO1L1P (REXO1 like 1, pseudogene): PMID 24727012, 22704780, 20626061, 23673978, 24148097
- RNASEH2A (ribonuclease H2 subunit A): PMID 21514118, 22634262, 21112745, 21112745, 22223348, 22223348
- ROS1 (ROS proto-oncogene 1, receptor tyrosine kinase): PMID 21756884, 24471493, 23066961, 22155090, 24120900, 24626462
- SLC7A1 (solute carrier family 7 member 1): PMID 21756884, 23608325, 24463157, 22511316, 22359648, 22990457
- STAT3 (signal transducer and activator of transcription 3): PMID 22522122, 24922650, 22313388, 20669675, 22095643, 21871133
- TAOK1 (TAO kinase 1): PMID 24148603, 21042790, 22634262, 20170340, 22527937, 19800021
- TCOF1 (treacle ribosome biogenesis factor 1): PMID 23562653, 23562653, 22617349, 22617349, 23417743, 22318540
- TNF (tumor necrosis factor): PMID 21067731, 23010607, 24237191, 20380869, 20700422, 20700422
- TNFRSF10B (TNF receptor superfamily member 10b): PMID 23224239, 23431365, 23431365, 24979133, 22086925
- TP53 (tumor protein p53): PMID 23376608, 20709524, 21548803, 25033381, 22227579, 22527937
- TYR (tyrosinase): PMID 21391111, 20638260, 22474950, 23208771, 21615506
- VCAM1 (vascular cell adhesion molecule 1): PMID 20700422, 20700422, 24361522, 19195861, 19195861
- VEGFA (vascular endothelial growth factor A): PMID 22313388, 21505181, 20551847, 22569706, 20153296, 24623967
- XDH (xanthine dehydrogenase): PMID 21055731, 24477256, 24861872, 21600261, 21656419, 21144719

Compound: apigenin
